Organism: Homo sapiens
Source: miEAA, MNDR precursor

microRNAs (5):
- hsa-mir-223
- hsa-mir-519b
- hsa-mir-19b-1
- hsa-mir-100
- hsa-mir-133a-1

microRNA set: Vulva squamous cell carcinoma
